# p0028

Organism: Homo sapiens
Source: Harmonizome dataset GeneRIF Biological Term Annotations
Set type: biological term
Association: gene-biological term associations from literature-supported statements describing functions of genes
Measurement: association by literature curation

Genes (11):
- CDC25A (cell division cycle 25A)
- ST18 (ST18 C2H2C-type zinc finger transcription factor)
- TNFRSF6B (TNF receptor superfamily member 6b)
- TNFRSF14 (TNF receptor superfamily member 14)
- IL2 (interleukin 2)
- HTR2A (5-hydroxytryptamine receptor 2A)
- MMP1 (matrix metallopeptidase 1)
- PCMTD1 (protein-L-isoaspartate (D-aspartate) O-methyltransferase domain containing 1)
- CYP2E1 (cytochrome P450 family 2 subfamily E member 1)
- MMP9 (matrix metallopeptidase 9)
- GSTM1 (glutathione S-transferase mu 1)
